GO term: site-specific DNA replication termination at RTS1 barrier
Species: Candida dubliniensis CD36
Database: Gene Ontology annotations
Description: A DNA replication termination process that takes place at the RTS1 termination site in the mating type locus, in a specific direction required for subsequent imprinting and mating-type switching.
Identifier: GO:0071171
Parent terms: is a site-specific DNA replication termination; part of mating-type locus imprinting
Aspect: biological process
Evidence codes: IEA electronic annotation

Genes annotated directly (1):
- CD36_05460 (uncharacterized protein): acts upstream of or within, IEA
